Organism: Homo sapiens
Source: Probes & Drugs

Targets (5):
- MAPK14 (mitogen-activated protein kinase 14): inhibitor; biochemical pActivity 5.81
- MDN1 (midasin AAA ATPase 1): inhibitor; biochemical pActivity 5.73
- RET (ret proto-oncogene): inhibitor; biochemical pActivity 5.97
- HCK (HCK proto-oncogene, Src family tyrosine kinase): inhibitor; biochemical pActivity 5.8
- YES1 (YES proto-oncogene 1, Src family tyrosine kinase): inhibitor; biochemical pActivity 6.09

Compound: GSK323521A
